Transcription factor: PGR (progesterone receptor)
Species: Homo sapiens
Database: ChEA3 tissue library, brain
Content: genes co-expressed with the factor in samples of this tissue

Co-expressed genes (300):
SLC6A3, SLC18A2, KLHL1, ALDH1A1, NTSR1, TH, AL031601.5, CHRNA4, TMEM255A, KRT78, SV2C, PDZD8, TAFA3, AGTR1, KCNJ6, MFSD6, OR7E4P, RDH12, ATP2A3, RP11-404K5.2, SYNGR3, SSTR1, SMIM10L2B, SLC2A13, RP11-566K19.5,
GOLGA6L7, SLC35D3, DRD2, PADI1, RESP18, RP11-93L14.1, PDE6H, EN1, RET, GPRIN2, CCL5, GSG1L, AQP12A, NPNT, GBE1, DNER, FAM43B, MTND4P12, RP11-493E3.1, SMIM10L2A, OR7E28P, PITX3, SCOC, KRT18P32, RP11-352E6.2,
CTXN3, CCDC85A, KRT18P58, SNCA, C5orf63, GUCY2D, B4GALT6, ANKRD29, KRT18P34, UCHL1, DDC, ABTB3, CDIP1, BUB3, CELF4, ANKRD62P1, SNCG, DYNC1I1, CMAS, SGSM1, KCND3, GALNTL6, GLRA3, ANKRD34C, YIPF4,
KCNN3, MBLAC2, NPTN, KRT18P51, DNAJC6, TMCC3, RIMS2, MRPS21P6, RHBDD2, RSPO4, ASB5, PID1, TRIM42, CDH8, CALN1, IL9RP3, RP11-486A14.1, NME7, ACER3, PINK1, RCAN2, SNX10, IGIP, CPEB3, RP11-486O13.5,
KLC1, PITHD1, ATP6V1B2, RP11-98H4.1, VAMP2, CEND1, GOLGA8N, RSPO2, SCAMP1, CALY, APBA1, LL0XNC01-16G2.1, PCDH10, CHRNB3, THY1, FBXO2, CHST1, RP11-218C23.1, KRT222, ELAVL2, CHRNB2, CIMIP2C, SIGLEC22P, LPGAT1, PRL,
SH3GL3, LYSMD2, NCOA7, RP11-402G3.5, EPDR1, GUCY1B1, NDRG4, PPM1J, NSF, MTRNR2L4, MATN3, UGT2B17, GPX3, CTD-2104P17.1, RETREG1, ATP6V0B, SLC9B1P3, MAP1LC3B, REEP1, SMIM10, RNF144B, KIAA0319, FLCN, RP4-614C10.4, SMIM29,
RAB3A, OR11G2, MYRIP, HNRNPA1P40, CCPG1, NAP1L5, ME1, GABRB1, SLC9A6, BSCL2, OR5AS1, NAP1L2, ARHGDIG, PLCXD3, RNF11, PLCXD2, RP11-506K19.1, OPTN, CADM2, INMT, CNTN4, VN1R93P, TP53TG3D, OGDHL, MAN2A2,
CTD-2547E10.6, RPL36P4, C11orf97, RAB7B, RP11-217O12.1, PREPL, SLC7A4, RP11-215A19.2, RAB3C, OLFM3, CCNI2, RP11-588H23.5, ENPP5, ABCB1, SGIP1, DPP6, KCTD9P1, PVALEF, ATP6V0E2, RP11-331G2.6, RAB12, CHSY3, ATP6V0A1, VWC2, RP11-546M4.1,
CEACAMP3, DUXAP8, OR3A3, OOSP1, CNTN1, IRAG1, SV2A, PIANP, FAM25A, SPOCK3, SLC23A2, RP11-351O2.2, UGT2A3, RP11-16O13.1, RIC3, RP11-788A1.1, OR6E1P, LGALS9DP, SYT17, PNMA8B, ARHGAP24, RP11-403I13.4, YWHAB, NR4A2, TBC1D9,
RP11-249L12.1, SLITRK5, OCRL, GPR26, NOMO2, SCG2, RP11-403I13.9, GLS, GLIS1, NLRP3P1, REEP2, TPRG1L, XXBAC-BPG181B23.6, RP11-382B18.5, TDRD6, SLITRK4, HAGHL, PNMA3, RP5-944M2.4, AMYP1, SERPINI1, SARAF, AF011889.5, MAP1LC3A, RAB6B,
RFPL1, AL008723.1, IGHG4, VSTM5, LCE1F, NRXN3, MAP2K4, OGFRL1, RP11-192I24.1, RALYL, LDHD, C3orf85, PRSS30P, CLTCL1, ACHE, PLEKHB2, LINC02881, PDE4A, CPEB1, RP1-73A14.1, DMBT1, STXBP1, RTL8C, UHMK1, PIP5K1B,
SEC16B, CLSTN2, ATP1B1, RUNDC3A, SAA2-SAA4, MTRNR2L3, LA16C-60H5.7, SYT1, RPL23AP1, MYOM1, ATP6V1A, IDS, RP11-392E22.9, KANK4, CADPS, MTND2P39, RNASE2, NDFIP1, AC254995.1, OR5BT1P, SAMD12, TOM1L2, QDPR, MIGA1, RP11-100G15.10
